Organism: Homo sapiens
Source: GTRD 20.06 (part 3 of 6)
Method: at least one ChIP-seq meta-cluster of the factor in the promoter, -1000 to +100 bp from the transcription start site

Bound genes, continued:
KATNB1, AC133550.3, RBM15B, CHRNE, ENSG00000258539, E4F1, COMMD10, UQCRB, WASF2, TBC1D31, ANXA5, SPART, ANG, WDR25, ADNP2, ENSG00000274775, ENSG00000253866, ENSG00000225938, SPHK1, AC015795.1, ENSG00000213197, EVC, AVPI1, AP001107.3, CARNMT1,
ENSG00000151327, LOC105370921, RNU4ATAC, ENSG00000236773, IKBIP, DOCK3, CFAP61, TDP2, ZSCAN22, ELF2, MIR301B, CHRNA7, SUCLA2-AS1, NEURL4, METAP2, ENSG00000271853, SLC6A12, TRIM32, WNT7B, CACNA1G, AAR2, SCML2, MKS1, NDST1, SETX,
TMEM108, KCNK5, RRP15, ALDH1L2, RUBCNL, H3C1, PHF8, ENSG00000259555, SH2B2, TBXA2R, ENSG00000234595, TRABD2B, ERVW-1, GPX8, SKA1, CTSH, JAGN1, C2CD2, TNFSF9, TMPPE, CRIPT, C4orf46, TM9SF4, B4GALT7, GAS1RR,
LRP6, LOC101927793, ADPRM, AL049780.2, BRINP3, NR2F2-AS1, LRRC27, MIR5087, PPP1R9A, TRIM11, OAT, KPTN, ENSG00000275613, BCAR3, MRPS35, CALU, TSLIG3B, MIR1228, MDM4, GRM2, FASTK, NMBR, ENSG00000256566, ANP32BP1, TMEM214,
TNIP2, JMJD6, RAB26, ADAM9, ZNF628, LOC124902860, DENND2C, EHD3, TDRKH-AS1, SNORD58B, EIF2D, ST3GAL6, SELENBP1, CASP3, PGM1, ENSG00000261431, HMBOX1, NELFB, PPOX, SAFB, LOC101927269, ALG3, POLA1, TOMM70, SLC27A6,
OSER1, DCAF7, IQCK, SEZ6L2, AL691403.2, ENSG00000241146, SCN2A, TK2, MIR5588, ZNF8-DT, CUTALP, MIR4734, STAT6, GOLM2, CYBA, MMAB, IDS, WDFY3-AS2, ZNF561-AS1, ENSG00000277752, VSTM5, SNX24, FMNL3, POP7, TBC1D24,
HOMER1, ZNF75D, FAM227A, MICALL2, NARF-AS2, METTL24, RASGRF1, CETN2, TWSG1-DT, TRAJ7, VAC14, TSPO, SYNJ2, PEX2, CDK17, VIRMA, PBLD, TATDN2, NECAB3, TAX1BP1-AS1, STXBP3, CDKL1, DIO3OS, ELOVL6, JADE1,
EP400P1, TMEM9, ENSG00000253823, ZDHHC24, ENSG00000266441, ARFGAP1, ADD3-AS1, LINC01844, ENSG00000272162, EMC1, C14orf93, DHRS4, LMNTD2-AS1, FLJ40194, RFK, CD44, HELZ2, MYLK, DLAT, ENSG00000230021, NEFL, RBFOX3, DICER1, WDR17, TPRG1L,
CUL4B, HSPA1L, ENSG00000267446, ENSG00000235910, DGKG, PRIM1, NUP93-DT, ENSG00000156273, MAD2L2, PLSCR4, VPS50, DLEU2, MDH1, GMDS-DT, ZC2HC1A, ENSG00000258465, ENSG00000267299, BASP1, GLDC, TMEM167B, PRSS30P, FOXD1, ASTE1, TMEM41B, COQ6,
KIF16B, NICN1, RNU6-554P, GEMIN6, RALB, H2AX, ENSG00000213160, H2BC10, AL591845.1, FAM237B, LOC105373974, IFT56, GCC2, LOC124905258, SKI, MIR933, SYNE2, KIF2C, TCOF1, CT62, RAB23, ENSG00000225774, LINC00240, BMP6, ZNRF2,
EFNA4-EFNA3, SREK1IP1, USP1, GPR157, SLC25A19, ECE1, IPPK, SLC7A6, RCN1, PKP3, H2BC7, ENSG00000259374, SURF2, SSU72-AS1, KRABD4, PDE7B-AS1, CPSF2, U2SURP-AS1, ENSG00000236333, SYTL1, KIAA0825, CHGB, VSIG10, ADGRF3, REXO4,
PLAC9, EFHD2, NDRG4, RANBP10, GNA15, TM4SF1, RIPK2, RPS6KA5, AC009126.1, DYNC2I1, ENSG00000279799, ENSG00000235944, TNFSF13, RDH13, ELL3, NCOR1, AC133552.5, RGS12, MRPL37, PACS2, CDC25C, KCNC4-DT, GPAM, CLASRP, SACK1D,
NOP56, EPHA3, SNRPG, CLDN9, PPP1R3E, POLR2L, PBXIP1, PRRC1, ARHGAP23, LNCARSR, RNVU1-14, ENSG00000283525, ZNF622, WDR24, DPH6, AC087741.1, MIR5699, THAP6, GPR83, LOC124901619, CCZ1P1, B4GALT3, SLC39A1, CDC42EP4, FKBP2,
TRMT9B, ZNF296, DNAJB4, WNT5B, ARPC1B, PIGM, AC108142.1, ANO4, SLC18A3, RPL19, GLTC1, DCLRE1A, TSSC4, FOXO1, ENSG00000225871, HCG18, LOC124904917, ZNF425, CBFB, ZKSCAN1, CCDC69, SNX7, BCL11B, NAPA, ENSG00000244573,
AC010761.5, GVQW3, PPM1K-DT, SRP19, CNKSR3, IFITM10, PHACTR2, LINC00881, LRRC37A6P, ENSG00000279908, ENSG00000261226, ENSG00000229715, JMJD4P1, ENSG00000267642, ELP2, CLHC1, POLR2B, MIR6508, ZDHHC22, ENSG00000225398, BCKDK, ENSG00000182621, H3P36, AC135048.3, EFCAB7,
PICALM, ENSG00000280717, RNASEK, AP006621.1, NUP85, ECT2, RPS17P10, ZYG11B, ALX1, CRYBG1, CHMP4B, MON2, EPAS1, ENSG00000225806, KCTD7, ENSG00000267322, DPP7, CDH2, RHPN2, SPOP, ECD, TERT, RIT1, NPPB, PNLDC1,
ITGB7, LRP5L, AL117335.1, APCDD1L, SLC30A2, ARL6IP4, AC078883.2, TLE5, OTUD1, PROC, SLC25A39, ZNF503-AS2, COPS7B, DGKQ, AC073896.4, STRADA, HACD1, FANCD2, ATP6V0E2-AS1, RNU6-92P, NEK9, GLI4, RASL10A, MAGEE1, ZFAND3-DT,
ZNF28, BRAT1, AC069213.1, VWA5B1, SH3GLB2, LIN37, IRS2, ENSG00000239523, FAM168A, EZR-AS1, CCNP, CNOT10, ZMYND8, HDAC3, RHOA, AC079174.1, AP1S3, H2BC21, RIPOR2, RSL1D1, TNFRSF6B, SPEG, VPS33A, TSPAN10, AGO3,
MRPS12, CHCHD7, AC007493.2, ITGA6, SPAST, KDM6A, RAB9A, DOCK5, ZSWIM6, UBE2O, PANK3, SBNO1, ZC3H18, SENP3, ARK2C, TNFSF12-TNFSF13, ZNF517, GOT1-DT, CHLSN, TTC4, GPRIN3, DDIT4-AS1, TRADD, DCN, UBR1,
PECAM1, CLIP1, LBR, ATP8A1, MSI1, PI4K2A, LINC01409, NBEAL2, STIMATE, FGFBP1, MIRLET7A2, SPATA2, RWDD2A, PPM1K, EPB41, CLP1, DET1, RCN2, FSTL1, LINC00467, TOX-DT, ENSG00000262879, RARRES2, ENSG00000273734, SH3BP5,
FGF7, ENSG00000245694, STOML1, SLC2A4, NDUFA13, MICA-AS1, SHLD1, ENSG00000278822, FAR1, EMC1-AS1, TRIP6, EPM2A-DT, RPL17-C18orf32, ZNF526, HOXA1, ACTA1, CEP250, STUM, MIR924HG, TMEM184C, POLR1A, IRX5, MAP7-AS1, TMOD2, H2BC18,
IFT25, SESN3, PRDM8, CDC14B, GGACT, JUND, RPLP1, PHACTR4, SLC33A2, ANKRD36B, ZNF503, SNORA78, SLC38A2, AP002478.2, RBMXL2, SREK1, ID2, ZNF354B, ZFP3, RNMT, ZBTB21, RND2, SEC23IP, ZNF134, ADAM17,
IL6, DHX38, ATP1B1, MSMO1, LOC101928450, DENND6A-DT, ENSG00000197182, PPM1N, ZNF205, PIMREG, CSTB, NRIP3, RASD2, DCAF11, RAD54B, NCOA6, KYAT3, STK3, TSPYL1, UXT-AS1, AC026336.3, UBE2K, OSTM1, PNMA2, MRPS6,
TMEM150C, RAB24, MIR4757, PHF13, IGFBP6, PXN-AS1, AL137009.1, F5, PSRC1, CORO1B, B3GALNT2, CCND2-AS1, ZNF581, EML1, CCN2, ENSG00000267737, HCAR3, MAPK1, MIR589, MIR3661, CAST, XRCC5, ENSG00000259319, XPOTP1, CCDC42,
SMPD4, RNF43, PDE8A, ENSG00000267618, LRRC7, SNHG3, LINC01260, UTP3, SOS1, AL133346.1, ODC1, ZNF430, TBC1D10B, LINC01664, MOB3C, PPM1B, USHBP1, PTGES2-DT, COMMD7, SELENOOLP, TP53BP1, FAM220A, GCC1, SLC3A2, EMP1,
JPH2, SLC9A2, CHRD, RFNG, ENSG00000279123, CBLL1-AS1, PPIA, VRK1, AOPEP, ENSG00000273155, UCKL1, CSNK2A2, BPNT1, LIN28B-AS1, PPP1R9B, IFT74, HMCN1, USP47, THUMPD2, NR2C1, AC022154.1, OTUD7B, TCEA1, MIR3912, GIPR,
PHACTR3, NIT2, RGS9, AC010632.1, AC003102.1, LOC100287808, IL6R, MSH3, CNEP1R1, KMO, FAM24B, ANKRD13A, BLTP3B, DYM, ENSG00000237004, RAVER1, PIWIL4-AS1, RN7SL160P, CCDC43, HDDC3, DPYD, AL592494.2, ADK, NMB, CLK1,
NPTX2, CCNI, PGAP2, ENSG00000250299, FNDC1, SKIDA1, KCTD5, RBM26-AS1, EDEM1, TMEM97, VWA5B2, MCIDAS, BCL11A, JAK2, ENSG00000247844, CFAP418, SLC16A3, AC087752.3, GABRQ, AC134349.1, CD63-AS1, ZNF441, SRSF12, MEGF6, CSTF2,
C1QTNF1-AS1, AC005597.1, TNFRSF10B-AS1, NPIPB2, PIGA, PLP2, CPEB3, ENSG00000268230, KRT80, FBXL14, SCAND1, ZNF92, GON7, GSTM5, ENSG00000257545, PARPBP, SPIRE2, RMI2, LPCAT2, MYD88, LHX4, SUMO3, HSDL1, AC064874.1, PLA2G4A,
FGF14-AS2, TRIM56, ENSG00000283299, TMEM87B, SLC17A7, AL136309.4, CRELD1, PHLDB3, TNFRSF10A-DT, ALDH16A1, ENSG00000273674, CDT1, TP53I11, RGS20, ELAVL2, ABHD3, PARAIL, KLHL42, GDE1, ADAP2, ARMCX3, CSRNP2, RSPH1, PABPC1, ENSG00000257288,
ENSG00000283321, NRXN1, ITGB8-AS1, CTNNA1-AS1, SDHD, HLA-B, HSF5, ENSG00000280362, COL7A1, ZMYND12, LSM1, PMP22, AP5S1, KIF27, ENSG00000278928, POLG-DT, ENSG00000228485, FBXO9, PPT2-EGFL8, SYT14, HIBADH, NIT1, TEX2, ENSG00000231395, PFKP,
ENSG00000256966, RPS6KC1, SPRY4, NUBPL, CLTCL1, RPL4, CBFA2T3, USP45, SDHAF4, IPO9-AS1, MCOLN2, SEC13, GPR132, RPL27, BIVM, SLC37A2, TMEM160, GTPBP8, LAMP1, NPY5R, RPL15P4, ZNF619, TSHZ3, Z99774.1, AC144836.1,
AKIRIN2, CTTNBP2, HOXD1, ANKRD46, LINC02537, LINC00867, SH2D3A, AC073176.1, TMBIM1, NEK7, AP001107.5, ENSG00000270504, HERC3, KCNIP2-AS1, CYBRD1, NT5DC2, CFAP97, IFT54, ZNF331, KLHL24, SPRY2, EBLN3P, PRPF6, IFNAR2, MIR3613,
DOCK2, SNHG20, ZFAND6, BATF3, DAXX, DENND3, CDK20, UPF1, SNORD45A, SPIRE1, AL009181.1, CHRAC1, R3HCC1, AL359710.1, ZFTRAF1, PSMB2, CILK1, HS3ST3B1, RNASEH2C, ENSG00000276427, LAPTM4B, WFS1, LRSAM1, CEP76, CD46,
PTGES3, MYPN, HEATR3, LYLDT1, H2AC7, ENSG00000259753, WNT5A-AS1, RFX6, NCAPH, SLC25A25, EXOSC2, AC012306.2, NARF, ZDHHC18, NXF4, SPECC1L, UBA3, MIR7111, GXYLT2, REEP2, GINS4, SLC37A4, IMPDH2, AL445248.1, DCAF4,
PARVB, SDHAP2, LINGO1, RAB9B, ZEB1-AS1, TLE1-DT, CARD10, LOC101926907, KAT2A, PIGU, C1QTNF5, CCDC175, LOC646012, SNORD45C, GLA, LOC124904154, ENSG00000280178, ASH2L, JMJD1C, ENSG00000279393, PPP1R12A-AS1, PARN, ZFP36, ARHGEF17-AS1, ENSG00000273796,
NINJ2-AS1, MGAT1, ELOC, KLF3, LINC00351, COX6A1, GREP1, MED15, SNRNP70, RHOV, TMEM132C, IMPDH1, ENSG00000236514, RTP5, DUSP15, COX14, TMEM265, SLC25A23, GNB2, ENSG00000272524, FAU, SYCP2, PSMC6, ENSG00000250753, CSRP1,
DTNB, GART, TRIM47, AK9, URI1, NOP2, HPS5, PDGFA, PGPEP1, SPATA32, TLN2, ENSG00000229498, FBXL4, ENSG00000271443, VEGFC, AL109976.1, LARP4B-DT, ENSG00000228175, CCDC126, KIAA0586, C6orf136, TESMIN, ENSG00000261067, LMLN, HEBP2,
SPATA1, BARHL1, ACVR2B-AS1, ENSG00000253917, CCNY, ENSG00000279212, ENSG00000235351, ENSG00000280239, RNF8, AC116021.1, EIF4G3, ENSG00000261220, MIR4716, MANEAL, DACH2, RIBC2, TRIM68, AGL, CRABP1, CENPB, ATPAF2, GDF10, ENSG00000163602, COA3, KHK,
SARS1, ROGDI, SLC4A3, PRRT3, TCF4, SPAG5, MAOA, SHROOM4, C11orf71, CKLF-CMTM1, MTUS1, ENSG00000224786, USP50, ARF5, ENSG00000235032, TMEM147-AS1, COX17, GPR153, TMX3, RPS27A, SYNGR2, AC027307.1, EFTUD2, ZNF569, COX11,
JMY, ENSG00000279605, ENSG00000258503, TPI1, INPP5A, PTPN21, WDR62, CLCN5, TAF1B, TH2LCRR, ENSG00000259164, REX1BD, DOCK8, TRIM11-AS1, RPIA, DENND4C, MOG, ERMP1, MIR4664, PSMD14-DT, HDHD2, SLCO5A1, ENSG00000268750, CARD11, ICMT-DT,
KNL1, TMOD1, GTPBP2, SMARCD1, AC118553.1, PRR7, HR, C1RL, CRHR1, SYT1, LCORL, SLAMF9, BTF3, DTL, UBE3B, NAA38, ENSG00000236519, CHST2, BAZ2B-AS1, CHMP1A, SLC44A1, MIR6126, RSPRY1, SLC16A9, PKNOX2-DT,
MANSC1, PSMA4, PIGF, ALOX12, MRPL16, ENSG00000234509, PRPSAP1, NFIC, RPL22, FTH1P2, ANLN, ENSG00000260493, ENSG00000226239, PRPF8, GRAMD1C, PICART1, SETMAR, RASSF8, HSPA4L, ENSG00000253549, SCARB2, HSPA1A, CEP164, TOP2A, RANBP1,
IL15RA, AP003355.2, LINC02352, C3orf80, FKTN, NBN, INHBA, ARHGAP21, CHMP5, PCF11, AP001432.1, PPCS, EOLA2-DT, PCIF1, ENSG00000283010, LENG8-AS1, VTRNA1-2, KIF23, TRIM5, SBF2, AC073389.3, MAGI2, BID, ERC2, TAF9,
ENSG00000277967, LAMP5, DBP, GATB, ZFAND5, INSIG1-DT, PIGV, VBP1, RNF34, PHETA1, UTP11, HOXC-AS1, FOXO3, MAN2A2, HK2, ZNF511-PRAP1, AC064807.3, SLC4A11, SLC4A4, ERO1B, FIGNL1, JAKMIP1, USP14, SRSF5, LZIC,
AL354861.3, NFKBIL1, GID8, SKA3, YAE1, ITFG2-AS1, COX20, ADAMTS7P4, TTC12-DT, ATOX1, SIN3B, ENSG00000277511, PSAP, DNAJC18, PABPC4, ENSG00000272752, ENSG00000226314, PLCH1, DCUN1D5, ETHE1, INPP5E, ENSG00000254483, NDE1, VSIG1, RNF166,
SLC35F1, CERK, RAPH1, NDC80, AC079610.1, FTL, RPL28, ENSG00000204352, RRP9, CXXC5-AS1, SRPK2, SLC29A1, BIN1, DCUN1D1, SNX33, RAB1B, TEX264, TXNRD2, XRN2, WDR38, ATP2B4, STXBP5-AS1, BX322559.1, AP2S1, CES2,
ENSG00000236136, ENTPD7, CAVIN3, SETD4, GFY, NT5C2, RALA, AC007250.1, RBM22, AL139807.1, ZNF35, KCNK9, FOS, C5orf15, SERINC3, TMEM242, EIF2B4, AC090630.1, ENSG00000270332, WASL, KRIT1, C1orf35, LINC00523, TMEM79, RRS1-DT,
AL590666.3, PAIP1, ENSG00000249673, TMEM170A, AL158152.2, EEF2K, SLC2A3, LOC100288233, LIMS2, EOLA2, PVT1, GRPEL2, BCAS2, POMT1, ANO2, CCDC12, CCDC194, POMGNT1, AC005540.1, GNAI3, TFDP1, MYO1B-AS1, EXO5, ENSG00000151067, UBL7-DT,
ENSG00000235051, CEP57L1, KLK8, GFPT1, BUB3, EIF5AP2, PXT1, TET3, RN7SL473P, DUS1L, NDUFB1, FYTTD1, ENSG00000225422, AP001363.2, JRKL, EMC2, CACNA2D2, LRFN2, ENSG00000265690, LINC02963, RN7SL688P, PLAAT4, NOVA1, ZBTB39, TWF2,
CAV2, SNORD5, TPD52L1, FAM3C, PPA1, MOGAT3, ENSG00000229068, RSPO3, GORASP1, CDHR3, HK1, CLIC4, ENSG00000269321, VPS16, ENSG00000184414, FAM66C, AFF1, PNPLA2, ARRDC3, SF3B2, CLASP2, ANKRD31, SHD, PPP1R2, ROBO3,
DHTKD1, CDK4, NOL7, PHKA2, HFE, EML6, ITSN1, TCP1, FILIP1L, PLAU, FARS2, CIMIP5, GOLGA2, NRDE2, SOBP, GNA13, PEX12, ZNF414, ZNF268, MRI1, ENOSF1, ENSG00000255104, AHCYL2, CNKSR2, BBS4,
ADO, PSMB4, NOCT, ENSG00000181222, METTL8, ENSG00000236540, HACL1, ENSG00000227295, ETFA, TUBGCP6, TMEM51, PROCA1, ENSG00000279752, AP005329.3, PANK1, CHMP1B, POU2F1, PTPRS, LBX1, MSH6, STRN, SNORD27, PNPLA4, CPSF1, CIC,
CYP51A1, CPT1C, MYT1, ENSG00000228903, LINC01012, PNRC1-DT, MAU2, ARPC1A, SPG11, ARID3B, ZNF566-AS1, TXLNB, TBC1D8B, INTS8, S100A13, C22orf39, CALR3, RALGPS2, LOC105369885, BEAN1, CCDC183, TP53INP2, WSCD1, APIP, SOX13,
EFNA3, ENSG00000280734, FLVCR2, P2RX2, CHEK1, TRMT61B, SLC35D4, MYB, SLC46A3, FUCA1, FAM149B1, AL512791.1, TMEM254, BHLHE23, CCNB2, SEH1L, HIRIP3, ENSG00000265758, HERC6, C1orf56, ABCB8, ENSG00000252850, APPBP2, SNAPC4, EEF1AKMT3,
OXCT1, RPRD1A, AC012313.7, CABP1-DT, EIF5A, ZNF667-AS1, SCN8A, ENSG00000272896, ENSG00000244265, PAXBP1-AS1, ENSG00000255339, ENSG00000145979, AKR1B1, USP10, SIMC1, ENSG00000272994, EHBP1, ENSG00000249738, LGALS1, TSPAN2, KALRN, MED22, FGD4, MARCHF5, DBF4B,
CCDC167, BRI3BP, ENSG00000254902, MYDGF, PC, LOC101928107, SNORA7A, RAD51AP1, LEPROT, NAT10, FPGS, PITPNC1, RN7SL543P, PREPL, COQ3, FCF1, ENSG00000267778, ENSG00000267001, PXYLP1, DCTN3, ARHGEF37, GCAWKR, TAF1A, ENSG00000257379, H3C10,
CCNYL7, PPP1CA, BAZ1A, AP3B2, CRYBG2, ENSG00000252211, IGDCC4, APTX, ENSG00000239985, AC142472.1, PABPN1, RPSAP31, MLLT10, LMBRD2, MSH4, BIRC3, FAHD1, DPH6-DT, VPS41, SEPTIN11, MSMP, POLR2D, RNA5SP190, PRPF40A, SHMT2,
USP31, SMARCB1, DLGAP1, CSNK1G2, DMXL1, LINC01535, UNC5B, TLCD5, MARCHF8, CSTF2T, SPSB4, STRAP, RUSC2, AP001269.4, SEC31A, KLF2, SMAGP, TFDP2, TMX4, LDAH, SETD5, PTER, CT83, NR4A2, PRKG1,
CSNK1G1, FGF13, CPSF3, CDK2AP2, PGAM5, CLUHP6, THAP4, PYCR1, ANKRD39, ACADL, MED30, KRT78, SYF2, SART1, CIB2, ENSG00000279075, SEMA4D, ISL1-DT, EIF2B5, AKIRIN1, WDR73, SNX25, UBE2G1, H2BC27P, RNU6-84P,
SMPD1, ADRB1, SPATA6, THAP7-AS1, AL121583.1, PARP9, CA11, AC011815.1, ENSG00000226558, ENSG00000245750, ZNF616, ENSG00000212127, RSPO2, DPM3, TMEM74, SNORA17B, LOC124900372, MAP3K2, ITPRIPL1, CAPN14, ZNF30, METTL15, NAGLU, MAF1, SUDS3,
COL9A3, FEN1, NFE2L1-DT, LOC124903398, GSDMA, ENSG00000272081, ENSG00000249116, LOC124902108, ENSG00000275038, PXDC1, IL17RA, VDAC3, ITFG1, RPS21, TRIO, TP53TG1, ENSG00000267530, AP001412.1, PRH1, EXTL3-AS1, ZSCAN23, PITX3, SLIT3, SATB1, ACACA,
LETM2, RPS23, HMGN4, SHISA4, ELF3, KATNA1, SRA1, LOC101927609, XPOT, MLKL, DHFR, CIAO1, TAS1R1, USP3, AC040934.1, TIMM8A, ADAMTSL4, TM2D3, H3C11, AC138932.2, FAM120B, EPHB1, AC090607.5, AC096649.1, LSM2,
SNORD13, ENSG00000272410, SDR42E2, TP53I13, ZNF487, MSTO1, ENSG00000264538, FLYWCH2, PTPRD, AC002310.2, RET, POFUT4, TP53I3, GALK2, MALAT1, RNF7, AC048382.6, RAB11FIP1, TXNDC9, SFI1, GCC2-AS1, GTF2F2, MIR6737, TSPAN9, SH2B3,
IL17RC, BMERB1, CERS2, PIN1-DT, AL442128.2, LOC100507053, PHOSPHO1, MTHFD1L, ENSG00000254427, BTG2, ZNF70, MADD, BOD1L1, SMAP1, H1-3, KIAA1549, LINC02846, GPKOW, PUS1, MYNN, LSM8, CORO6, PGLS-DT, MERTK, ENSG00000281873,
CTPS2, ENSG00000220804, KEAP1, SREBF2, FAM107B, ZNF860, RN7SL444P, KLC4, ANGPTL2, CSK, ENSG00000226864, ENSG00000254363, TTLL13, Z93241.1, LINC01770, SULT6B1, CNTLN, PEX11B, ENSG00000265342, CADM1, FERMT2, IL11RA, RNU6-1276P, NAMPT, AC078846.1,
AUH, PPP2R5A, KANK1, C15orf61, ENSG00000267858, ENSG00000279901, TRPC4AP, ANO6, RRM2, PGAP4, AP2A1, Z82244.2, ENSG00000254779, ABHD17B, AHCY, FREY1, FCSK, HPGD, NUTF2, ENSG00000277469, ZNF384, RPS25, ENSG00000230124, PFDN1, ENSG00000263020,
HECW2, NGFR, DHRS11, YWHAQ, SNORA63, DHCR7, ENSG00000238254, SH3GLB1, ANKRD42, FAM234B, TWF2-DT, RSL24D1, LINC02901, GRAMD1A, PDE5A, CNTRL, ENSG00000277444, ENSG00000236409, AC040169.3, CPLX3, CCSER2, EVPL, TAF5, AL390254.1, CCDC186,
EHMT2, SYNE1, ACTR3B, CARD19, SUV39H2, BRIX1, CDC42BPA, ANKUB1, MCF2L, ENSG00000231169, ANKRD36, STMN1, TMEM185A, FLNA, STX16-NPEPL1, CHAF1B, LIMA1, NECTIN3, ENSG00000177776, TTC21B, ATAT1, LINC01657, B4GALT5, SPAG9, MAHAC,
AC069148.1, BAHCC1, SNORD22, C16orf89, NDUFA8, ETV3, ENSG00000214077, RPAIN, AC034102.3, TTBK1, ZYX, GPR37, DDX1, DNAJB12, ACKR5, CERS5, LOC101927702, VSTM2B-DT, H2BC13, MIR5689HG, LMAN1, RPL22L1, ENSG00000275372, LINC01144, TTC7A,
HADHA, ENSG00000261420, CLCN3, AC119677.1, FUBP3, AVL9, SPON2, ENSG00000224086, FNDC3B, ENSG00000159239, KCTD17, SOCS1, SNX14, RRAGA, CTSZ, TM6SF2, RNU6-1094P, FTO, DPM1, BARX1, CDYL-AS1, PELI2, ARPIN-AP3S2, GPN3, ZNF684,
ZC3H8, ENSG00000112541, NDUFV3, MIR3665, SDK2, OSTC, SCARNA13, SIX4, ADGRB2, NTRK1, OR4G3P, THAP11, UNC5A, AC074011.1, DRC11, LOC105372705, SNORD43, POU3F2, IKZF4, ENSG00000233058, RTRAF, DPH5, RBPMS2, AC025766.1, PCDHAC1,
GSAP, LOC124906712, IGLV6-57, MSANTD4, LINC01788, SMPD2, PPP2R1B, PLAC8, SLC31A1, DPYSL5, ENSG00000259848, OSBPL8, TMEM132A, ENSG00000234695, WDR5, ZBTB46, EMILIN2, ARFGAP3, DEPDC1-AS1, NDUFB4, MYPOP, RECQL, FAM178B, REEP6, DRC5,
LOC100996437, CSKMT, C18orf32, ILRUN, PIN4, DRG2, CYP51A1-AS1, KCTD3, TRIB1, AGPS, AC009133.2, ENSG00000259867, ZSCAN5A, SP3, C8orf33, ENSG00000235189, IQSEC1, RHPN1-AS1, ENSG00000259080, ITGB2, IL4R, KCNG1, TCEANC2, SOX11, ENSG00000253563,
ENSG00000214266, PRKAG1, CABYR, ENSG00000276107, STK36, RPL12, MAPDA, INSYN2B, DYNLT2, MRPS22, ATAD2B, ZBED3-AS1, ENSG00000171714, PHF21B, ZNF699, TMEM65, CCDC124, MTHFR, ERCC6L2-AS1, SLC35F5, LINC02983, MT3, TPD52, BAD, VPS37B,
GRID1, LDHD, RPL31, CCDC7, DCAF12, RMI1, ZSCAN16, ACAP1, PXMP2, TMEM182, MTHFD2L, TSPAN11, FAM50A, SYT2, SNORA80B, ATP2A1, SNHG7, MED13, ENSG00000249149, TUFT1, ENSG00000276706, FBXL6, GPS1, CAPRIN2, GEMIN2,
LOC124904039, ZNF610, MCRIP1, ENSG00000226886, ENSG00000254553, TBC1D21, CADPS, PRDM10, ENSG00000223734, ENSG00000255965, RC3H1, ACAD8, ENSG00000256646, HOXA7, IGFBP5, EWSAT1, ZBTB6, ZNF540, UPK1B, RER1, CEP290, TMEM37, UGCG, NR1D1, LOC124907725,
ENSG00000249494, NSG2, AC099398.1, LOC100652758, APPL1, TDP1, CLPSL2, PCYOX1L, MAIP1, BTG2-DT, FLJ30679, TRIT1, AC114956.1, MIR6090, IFITM3, UBOX5, TMEM38A, STX11, PRELID3B, MED27, PAK4, BX539320.1, MTX1, ACVR2B, NXT2,
ENSG00000266959, TNIK, GALNT16, ELAC1, ASPSCR1, NPAT, CRMP1, MIMS2, NXNL2, TARS2, ENSG00000229862, CFAP107, GNAZ, AC148476.1, IL4I1, SFXN4, MRE11, AC009065.6, ENSG00000247699, SLC7A5P1, MAPK6, GTF3A, SIPA1L3, ENSG00000269107, TRIM71,
SPEN, SLC9A3P3, ZNF773, G2E3, RTN4, H2BC6, AC016773.1, NME2, SNW1, ENAH, ST6GALNAC3, DNAJC11, DCP1B, CELF1, SP7, DGLUCY, SETD2, ENSG00000144455, ATP8B1, BRPF1, APH1A, RP9P, ZMIZ1-AS1, SIRAL1, POLDIP2,
AC005339.1, MIR647, PEF1, BZW2, PBK, PNKP, PROKR1, LTBP3, EPC2, SLC25A37, ENSG00000231160, IFT81, ENSG00000272969, BCL7A, ENSG00000225138, SGSM1, FGD6, ATP6V0A1, TIPIN, NDST3, ENSG00000255507, CFAP276, SEPTIN8, LMNB1-DT, UBE2Q2P13,
GPR101, MAPKAPK2, CEP68, GSK3B, FNTA, ENSG00000279266, STAT5A, SCRN1, SYVN1, PCOLCE-AS1, ENSG00000237753, RASA1, PRKCZ, MIS18BP1, FBXO31, WDR54, MACIR, PROSER2, HIGD2A, FBXO15, AC015802.4, AC005586.2, NUP155, KLHL28, JADE2,
SLC39A13, RPL36A, TPI1P2, SNORA71D, ENSG00000230641, TMEM14B-DT, FGD3, ZBTB40, ZFAND4, HDGFL2, TBX15, SCAMP5, ENSG00000226973, CSNK1D, PFDN5, ZFYVE26, AC108868.2, BORCS5, MYBPHL, AC015849.2, LHX1, KCNH2, PKIA, ACOT7, ARL14EP,
TMEM220, NPRL2, NPHP3, U47924.1, TMEM225B, HES2, NUDT19, RNU6-826P, BAP1, MAP3K7, EPHB2, STK40, ENSG00000280407, PIH1D2, RAB34, HNRNPH3, COASY, NUPR1, RFFL, HEXA, SGPP1, KATNBL1, CHAF1A, ARID5A, TNPO3,
SLC10A3, LRIG3-DT, SENP1, SLC16A2, OARD1, TNS2, SLC27A1, MAP2K2, EPB41L3, LACTB2-AS1, ENSG00000257718, GRAMD4, TMEM38B, POLA2, WAC, CBLN2, TMEM179, GCA, MEF2D, C17orf67, EN2, TEX22, AL157392.3, GPATCH4, ENSG00000282933,
KIF20B, CRTAP, GDPGP1, MAP3K8, CSTPP1, MASCRNA, DTD1, VAMP3, IL17D, TRAPPC4, PPP2R5E, CLGN, BCAS3, ARID5B, LDHB, MIR4505, PCMTD2, FIGN, TRIB3, ENSG00000263627, AC068205.2, FLNC, GLG1, RIC8B, LOC124903567,
PLK4, CRIM1-DT, ANO9, UBE2E1, RPL35, RANBP9, SCN1B, FOXA3, TMEM141, ENSG00000258048, NOA1, ENSG00000254333, PRKAA2, UROS, ENSG00000176222, DDIT4L, ENSG00000275945, MIR3133, SNORA4, ASTN2, MED17, FBN1, MIA3, NME1-NME2, TFIP11-DT,
SAE1, PAICS, AC012676.1, CDCA4, FAN1, CBX3P2, EYA1, KRT19, ASPHD2, LINC00471, DUSP12, PATL1, DCUN1D4, ZDHHC8BP, AC073508.3, RPS6KA1, SCAF4, USO1, LIPE, LINC02425, IKZF5, WNT9B, LRRC34, RAB6B, SMYD3,
ADAMTSL3, RPUSD4, TNFRSF21, CHD8, CHRNB2, IGFALS, DDX11L17, FAM171A1, LOC105370061, ERCC6L2, CXCL12, ANAPC13, MIR4479, AC097639.1, PPIH, ZNF436, TIMM29, TPO, NEAT1, AC015813.1, ENSG00000197912, SLC6A12-AS1, OXLD1, TNPO1, CACNA1I,
ENSG00000224888, SRC, BCLAF1, PKP4, PTCHD1, FEM1A, UBTD2, AKAP8L, GALM, SPINT1, GFOD3P, MME, RPL41, KIF26B, MATK, AC134043.2, RAD54L, AARS2, CCT6B, RPS26, CFAP43, AC246785.3, ENSG00000247199, MYO15A, MRPS30,
IBA57-DT, HECTD1, FRMD8, SLC38A10, NTNG2, SLC22A5, ARHGAP12, PROSER1, LOC105375448, DPY19L3, KRTCAP2, RUFY4, HJURP, WNT3, BAIAP2, EFNB3, ENSG00000223546, ADAMTSL1, TMEM69, H4C4, ANKDD1A, ENSG00000260742, SLC66A2, SPATA13, ENSG00000258793,
IGF2BP3, SYP, EIF2AK3-DT, PPP1R14C, ERAP1, PCGF5, CNIH1, SYN3, ERN2, NAXE, RNF126, HOXA2, LINC00602, VPS13C, DHRS4L1, DNAJC16, GALNT4, GPATCH11, UBQLN1-AS1, MIR6077, ISG20L2, NPHP1, PRP4K, AL031709.1, CMTM7,
NEDD1, MNX1, CABP7-DT, RHEBL1, SLC75A1, TMEM168, RASGEF1B, ZEB2-AS1, AL031432.3, CLPX, MOV10L1, KMT5B, COA7, ATP2C1, GPRASP3, GM2A, C1QL1, CIAO3, ENSG00000267676, AKIP1, SGMS2, CHRNB1, PHLDA1, HLX-AS1, OCIAD2,
LZTS2, PHLDB2, ENSG00000267986, GLI3, TARDBP, ENSG00000272645, CLDN23, TTF2, RPF2, ENSG00000238045, PIK3IP1, SLC47A1P1, LANCL2, NRP2, SERINC2, TMEM255B, TLCD1, COPG1, GALNT18, OXNAD1, ENSG00000267280, HYCC2, SEMA6A, FAM86B3P, ZNF713,
PCGF1, C1orf74, WIF1, ENSG00000203706, MED25, PCID2, TRIOBP, VARS2, CETN3, TMEM63C, APOD, ENSG00000283618, CASK, CDC7, OGFOD1, LIMD2, RAB39A, TNNI2, NEUROG2-AS1, UAP1L1, ZNF786, ENSG00000262099, ELOB, SGO1, ENSG00000268186,
AC145207.2, TBX20, PAPSS1, TEDC1, PHF1, ERBB3, SARNP, ENSG00000280419, ANKRD11-AS2, ZFR2, SPNS2, LOC101929073, ENSG00000231856, NDUFA2, SPMIP6, ENSG00000259784, BUB1B, MSRB3, TRIM65, PALB2, NOL3, AC073314.1, UBE3A, MIR4530, PDGFD,
FZR1, C8orf34, PCDH10, RBM33-DT, AC024575.1, EIF4H, KHNYN, CDS2, TYMS, MIR4428, MACROH2A2, RALGAPA1, ENSG00000255198, ENSG00000259910, AC027243.1, AL354956.1, PSMD7-DT, SDHAP4, SMPD4BP, GTF3C1, FDX2, UBE2T, IDH1, ENSG00000205794, ENSG00000254271,
AKAP6, AC010504.1, ECI1, DIAPH3, RFC4, USP2, PSMD7, GPN2, MCFD2, AP001476.2, PTPRG-AS1, DPY19L2P2, TMEM187, PEDS1, SFMBT2, AC027449.1, PPP1CC, ZNF652-AS1, CKLF, CLSPN, AL450344.3, DUSP28, ZDHHC3, RRAGD, NT5C3B,
ENSG00000250644, TMCC1, DHCR24, LINC01465, COMMD2, CGN, PMPCA, AL121929.1, MTRF1, CFAP65-AS1, GPR17, ENSG00000272525, ARFGAP2, EMP3, PRORSD1P, PPFIA1, NFE2L2, CD151, DLD, RPL5P3, FANCA, PALM, GGT1, FNBP1, SSTR2,
SSTR5, VPS37A, TMSB4X, FBXL3, LINC02361, HSD11B1L, ATRAID, MYBPC2, LMX1B-DT, ZNF438, AC018695.6, ARID1B, AGO4, WDR43, ETF1, PROK2, RASAL2-AS1, RAB3GAP2, ENSG00000224334, GLRX5, ENSG00000246596, CTDSP2, MTBP, NDUFA7, OSBPL11,
ENSG00000277544, ALDH1B1, CEP162, PRKAB1, HEXIM2-AS2, CNOT6L, MYO1F, ZNF497, EBAG9, ARHGEF10, ZNF853, IDNK, CAAP1, CD68, GNB1, DDX10, ZNF34, MT-ND4, ENSG00000213204, ZMIZ2, IFT38, PARD6G, DEPDC1B, SLC32A1, PLOD2,
TMEM132B, CWF19L1, ACSF3, KDM2A, SLX4, MIR130AHG, THUMPD1, SUGT1P3, HOXD11, DGCR8, RPL11, USP49, GTPBP1, MKRN3, ENSG00000204060, ZNF655, DUSP11, PAWR, HSPE1, ENSG00000230084, ENSG00000273654, CLCN4, AC139530.1, HEY1, RABGGTA,
NFE2L1, ENSG00000279306, BMP5, LINC01350, RLF, RFX7, KCNJ3, PEX26, SOX21, FTX, BHLHA15, ENSG00000267475, BTRC, TMEM220-AS1, AASS, BAIAP2L2, PPP1R3B, BOC, ABHD1, PEX6, HOXA13, RPP25L, EMC9, GOLGA4, MIR181A2HG,
AC079834.2, AC233992.1, KNSTRN, MAP3K9-DT, RPS11, ATP6V1B1-AS1, RFPL3, SOX12, ZNF230, ASNS, LRRC4, ZNF337-AS1, JMJD7, PDE4D, JAG2, TMEM120A, FGF3, MIR615, RN7SL525P, ENSG00000269954, SDC1, ENSG00000220960, MASTL, WDR27, GMFB,
MAPK9-DT, TMPO-AS1, CRK, AL139246.4, TMOD3, RNF216, CEACAM19, CFD, PRKD3-DT, ZCCHC7, COG4, HGSNAT, DYNLL2-DT, FBXW8, ADGRV1, MARCHF9, ENSG00000228624, ASRGL1, FAM216A, MKLN1, DPH3, COMTD1, AC131235.3, WDCP, PIP4K2A,
LINC01426, XIST, SLC22A17, NEU3, RABGAP1L-DT, AL645608.4, DOT1L-AS1, NUS1, PRORP, LRRC28, DGKE, PSMA7, GPR107, AC023137.1, MXD4, NOAZFP, NDUFS3, ENSG00000255234, GAS1, MCL1, LRAT, SLC43A2, DGCR5, UPF3A, PTPN23,
ENSG00000261884, ENSG00000281501, PGBD4, CXCL16, ENSG00000269514, ENSG00000277542, C19orf73, SNORA48, CYP27C1, SCYL1, COMMD5, LINC01145, IGHV2-5, TPRA1, ARPIN, ESYT1, ENSG00000231154, NONO, FAM86EP, CBX7, MYO5C, COBLL1, AC008406.3, MSX1, RMRP,
GSEC, PIGH, HOMER3, EPHA2, EIF4A1, TBC1D16, LSM5, CEP72, TRABD, ZSCAN20, PLRG1, FBF1, INO80, TTC3, TMEM248, HOTAIR, TOM1, ENSG00000223791, ZNF428, VANGL2, ASCC2, PSMB5, TAB1, RCHY1, ENSG00000224129,
ABLIM1, SLC9A6, PRR4, AC068724.1, MT-CO3, ABCA7, ENSG00000274874, MEST, IL34, AC068790.6, HSPE1-MOB4, RELCH, RPL31P38, CKMT2-AS1, RPH3AL, ERBB2, ANKRD49, ELMOD2, ENSG00000281808, ZNF544, CSRNP1, ENSG00000214347, ENSG00000259066, DIMT1, AC013394.1,
USP6NL, RAD1, UGP2, MYBL1, ARHGAP8, NAA20, TRIM17, MRPL1, SPIDR, ENSG00000231466, JAG1, SNORD14D, ENSG00000151611, PRSS27, ZNF382, TPMT, ENSG00000170919, NDUFAF4, ZNF606-AS1, SLC7A10, CROCCP3, TMEM243, CLUHP3, GPR180, ARSG,
AC114271.1, NCOA7, PA2G4, MAPK6-DT, SEMA3B, MRLN, ZCCHC9, UBE2S, GGA2, IGLC7, WDR37, TTC38, PAX9, ENSG00000267261, SLC20A2, SLC49A3, P4HA1, RHOBTB1, AGAP11, ADAM19, NCKAP5L, AL663074.1, SBK1, GALNT10, BICRAL,
ATP5MC2, SECISBP2L, THOC7, BCS1L, AC145285.6, RPL24, ENSG00000253395, DNM1L, CYLD, DIS3L, MIR124-1HG, LARP1, ENSG00000133961, PPP1R27, SLC35B4, PRMT5-DT, GLTP, LTC4S, AP001437.1, ENSG00000250603, CCDC47, SLC39A11, WDR70, LINC00958, IMP3

Factor: AFF4 (ALF transcription elongation factor 4)
